Organism: Homo sapiens
Source: Harmonizome dataset DisGeNET Gene-Disease Associations
Set type: disease
Association: gene-disease associations curated from genetic association studies
Measurement: genetic association by data aggregation from genome-wide association and other genetic association studies

Genes (7):
DSG3, EGFR, ERBB2, MCM2, RARB, SOX2, TP53

Gene set: Bronchial Dysplasia
Link: https://www.disgenet.org/browser/0/1/0/C1112356
